PL45
Homo sapiens, Harmonizome dataset CCLE Cell Line Gene CNV Profiles

disease: ductal adenocarcinoma; same patient as Panc 10.05 cells (Cell Line Ontology, CLO_0008454)

Set type: cell line
Association: gene-cell line associations by copy number variation of gene across cell lines
Measurement: copy number variation by microarray

High copy number (377):
UBTF, SLC4A1, TMUB2, ATXN7L3, HROB, ASB16-AS1, ASB16, ITGA2B, GRN, FAM171A2, ARHGEF3, SORCS1, SLC25A39, CD300LG, FAM215A, GPATCH8, FZD2, G6PC3, TMEM101, NAGS, LSM12, HDAC5, GAS2L2, MMP28, PGBDF,
RASL10B, AP2B1, RUNDC3A, DNAAF19, GFAP, C1QL1, KIF18B, GJC1, HIGD1B, EFTUD2, DCAKD, ADAM11, DBF4B, PYY, PPY, LYZL6, CCL5, RDM1, CCL16, CCL23, CCL15, TAF15, CCL14, CCL15-CCL14, CCL18,
CCL3, CCL4, MPP2, KRTAP9-2, HEATR9, RSAD1, ACSF2, CHAD, MYCBPAP, SPATA20, CACNA1G-AS1, EPN3, MPP3, MEIOC, CCDC43, CHIA, MRPL27, XYLT2, EME1, LRRC59, TMEM92, PPP1R9B, SGCA, H1-9P, COL1A1,
LOC284080, NGFR, DLX3, DLX4, KRTAP9-8, KRT19, KRT15, KRT13, KRT38, KRT35, KRT32, LOC100505782, LINC00974, KRT36, KRT31, KRT37, KRTAP9-3, PPIB, SNX22, ANKRD40, SNX1, LUC7L3, ABCC3, WFIKKN2, TOB1,
TOB1-AS1, PDK2, SAMD14, KRT33A, KRTAP16-1, KRTAP17-1, KRT33B, NXPH3, RRM1, PHB1, STIM1, ITGA3, LOC100506082, SLC35B1, SPOP, KRTAP4-9, KRTAP4-6, KRTAP4-4, KRTAP4-1, KRTAP4-3, KRTAP4-5, KRTAP4-2, KRTAP9-1, KRTAP4-12, KRTAP4-11,
CIAO2A, TBC1D3B, CSNK1G1, CACNA1G, LOC100506274, GRASLND, CMPK2, RSAD2, RNF144A, FLJ45513, TAC4, KAT7, FAM117A, KRT23, KRT34, KRT39, KRTAP3-1, KRTAP3-2, KRT40, KRTAP3-3, KRTAP1-5, KRTAP1-3, KRTAP1-1, KRTAP2-3, KRTAP2-2,
KRTAP2-1, KRTAP2-4, LINC00299, SILC1, LINC00487, KRTAP4-8, ID2, LOC400940, LINC01249, SOX11, KRTAP4-7, KIDINS220, TBC1D3H, PLEKHH3, TUBG2, CCR10, TUBG1, CNTD1, COA3, VPS25, WNK4, RAMP2, RAMP2-AS1, GHDC, HCRT,
KCNH4, LINC01304, LINC01115, HSPB9, KAT2A, RAB5C, NKIRAS2, DHX58, HSD17B1, CNP, DNAJC7, COASY, PSMC3IP, MLX, DHRS11, MRM1, PIGW, CNTNAP1, SPATA31A6, MBOAT2, PXDN, NAGLU, NBR2, MIR5010, TMEM18,
ALKAL2, ACP1, VAT1, RND2, RUNDC1, RPL27, IFI35, PTGES3L, BECN1, LINC00671, G6PC1, AOC3, AOC4P, AOC2, PTGES3L-AARSD1, AARSD1, PSME3, ZNF385C, ALLC, FAM110C, RETREG3, SH3YL1, ZNHIT3, MYT1L-AS1, KRTAP9-4,
KRTAP9-9, MYO19, EZH1, RPS7, RNASEH1-DT, COLEC11, STAT5B, TPO, STAT5A, ATP6V0A1, KRT14, KRT9, RNASEH1, ADI1, TRAPPC12, ODAD4, MYT1L, LHX1, KLHL10, KLHL11, EIF1, HEXIM1, HEXIM2, CAVIN1, STAT3,
ACLY, KRT17, KRT42P, KRT16, GGNBP2, NT5C3B, GAST, HAP1, ARHGAP27, ACBD4, FMNL1, MIR2117, LINC02210, ARF2P, LOC644172, SPPL2C, FKBP10, P3H4, FLJ40194, ABI3, PHOSPHO1, GNGT2, JUP, B4GALNT2, MAP3K14,
MAP3K14-AS1, SPATA32, NMT1, LRRC37A4P, C17orf78, TMEM106A, CCDC200, MAPT-IT1, MAPT-AS1, ARL4D, GSTA2, MIR2909, AATF, NBR1, ETV4, DHX8, ZNF652, MEOX1, DUSP14, STH, TADA2A, SOST, DUSP3, ACACA, RPRML,
MIR5089, WNT9B, WNT3, GOSR2, CFAP97D1, EIPR1, SYNRG, CRHR1, NEUROG2, MIR367, MIR302B, MIR302D, MIR302A, MIR302C, ZGRF1, LARP7, MIR1243, DDX52, THSD7B, PLEKHM1, SNTG2, MYL4, AP1AR, TIFA, CNTNAP3B,
ALPK1, MRPL45P2, ZNF700, ZNF439, ZNF69, PITX2, ARSJ, SOCS7, LASP1NB, ENPEP, LRRC37A11P, LOC440434, ZNF491, ZNF440, GPR179, MRPL45, EFCAB13, CDC27, FAM241A, ITGB3, MIR4726, MIR4727, SPMAP1, SNORA21, RPL23,
LASP1, EPOP, FBXO47, MIR4734, LOC100131347, HNF1B, LINC00910, WIPF2, MSL1, RAPGEFL1, NR1D1, PLCD3, PCGF2, CWC25, PIP4K2B, CISD3, PSMB3, TBKBP1, MLLT6, TBX21, CASC3, MAPT, ARHGAP23, NPEPPS, KPNB1,
SRCIN1, ARL5C

Low copy number (558):
TMEM154, AMTN, GABRR2, PTAFR, UGT2B28, SHLD2P1, ITGA9, LEF1, COL24A1, MTHFD1L, UTP18, SPAG9, NME1-NME2, NME1, NME2, VBP1, MBTD1, FGF14, SIPA1L2, GPR171, AADACP1, RNU6-53P, IGSF10, MTMR4, SEPTIN4,
PPM1E, AADACL2, CLRN1-AS1, SUCNR1, GPR87, TMEM100, PCTP, NXN, MIR5186, RAD51C, MTVR2, MIR3614, COIL, SCPEP1, P2RY13, HLF, MMD, LARGE1, P2RY14, TRIM25, RNF126P1, AKAP1, DGKE, C17orf67, NOG,
COL4A1, FAM153B, P2RY12, MBNL1-AS1, LINC02089, TEX14, TRIM37, HSF5, KIF2B, COX11, CUEDC1, RIMKLA, MIR142, MIR4736, ZMYND12, PPCS, TSPOAP1-AS1, SUPT4H1, DONSON, SON, ERICH1, TOM1L1, STXBP4, OR4D1, MSX2P1,
MRPS23, PPIH, DYNLL2, SRSF1, VEZF1, DGCR6, ZNF438, OR4D2, CRYZL1, MED12L, GART, ATP5PO, SLC5A3, RNF43, MRPS6, ANKFN1, YBX1, C1orf50, CLDN19, P3H1, LOC100129924, SVBP, ERMAP, SMIM11, KCNE2,
LINC00310, ELOVL1, CDC20, MED8, MPL, HYI, LPO, EPX, MKS1, TMCO2, RLF, CAP1, CCDC30, IL10RB-DT, IL10RB, DNAJC28, DMAP1, IFNAR2, LINC00649, LINC01548, IFNAR1, EBNA1BP2, CFAP57, C1orf210, TIE1,
TMEM125, CFAP144, ZNF691, CCDC24, SLC6A9, TMEM14EP, SZT2, GUCA2B, AADAC, MFSD2A, TMEM53, KIF2C, TSPOAP1, MPO, UROD, PPT1, ZMPSTE24, COL9A2, MIR5584, OLIG1, TMEM50B, IFNGR2, ARTN, B4GALT2, HECTD3,
SNORD55, RPS8, SNORD38B, SNORD46, SNORD38A, ZFP69B, ZNF684, MUTYH, HPDL, TOE1, LINC01144, PRDX1, AKR1A1, MMACHC, CCDC163, ATP6V0B, GUCA2A, BMP8A, SNORA55, HEYL, MYCL, TRIT1, NDUFS5, EYS, BEST4,
DYNLT4, PLK3, BTBD19, EIF2B3, KDM4A, KDM4A-AS1, SLC2A1-DT, SPATA31C1, OLIG2, EDN2, KLF17, CITED4, CTPS1, SLFNL1, SLFNL1-AS1, SCMH1, MIR4711, DPH2, ARMH1, CLIC6, PLPP3, EXO5, SMAP2, CYP2J2, SLC2A1,
CCDC17, NASP, MACF1, RPS15AP10, TMEM69, GPBP1L1, KLHL27, PABPC4, PPIE, KNCN, MKNK1-AS1, DNALI1, RSPO1, GNL2, EPHA10, AIRIM, CDCA8, SNIP1, MIR5581, MEAF6, TACSTD2, PAXBP1-AS1, EPCIP, SYNJ1, MIR30C1,
MIR30E, NFYC-AS1, KCNQ4, CFAP298, YRDC, MANEAL, MTF1, C1orf122, ST3GAL3, LINC00160, NSUN4, FAAH, UQCRH, TSPAN1, LRRC41, LURAP1, POMGNT1, IPO13, FOXJ3, RHBDL2, NT5C1A, PPIEL, ZFP69, PTCH2, ATPAF1,
MKNK1, EFCAB14-AS1, MOB3C, TEX38, LINC00159, EPCIP-AS1, PAXBP1, RIMS3, TCP10L, URB1-DT, SNORA80A, INPP5B, SF3A3, POU3F1, FHL3, UTP11, EVA1C, MYSM1, HOOK1, C1orf87, HMGN1, MIS18A, BRWD1-AS1, DMBX1, RAD54L,
ZMYM1, ZC3H12A, CYP4B1, CYP4Z2P, CYP4A11, BMP8B, TAL1, PDZK1IP1, CYP4Z1, FOXD2, FOXD2-AS1, FOXE3, CMPK1, RRAGC, MYCBP, GJA9, GJA9-MYCBP, JUN, PTPRF, ZMYM6, SFPQ, NFYC, LINC01343, MIR3659, HPCAL4,
JUN-DT, SH3BGR, URB1, MRAP, OXCT2, ADPRS, COL8A2, ZSWIM5, TESK2, C1orf216, CLSPN, NCDN, LITATS1, SETD4, CBR1, CBR3, CHAF1B, MORC3, MAST2, EFCAB14, LINC00853, CYP4A22, MIR4760, B3GALT5-AS1, LOC653160,
TMEM35B, ITSN1, B3GALT5, MBNL1, LINC00114, MAP7D1, SOD1, PSMG1, SCAF4, BRWD1, MIR802, CSF3R, MRPS15, OSCP1, GET1, LCA5L, IGSF5, RCAN1, LINC01426, AGO1, TEKT2, LOC100129027, TFAP2E, PSMB2, STK40,
MNMIP1, EVA1B, MIR4255, SIM2, SYN3, DSCAM-AS1, ERI3, TRAPPC3, RNF220, KRTAP19-8, DSCR8, DSCR4, DSCR10, SSR4P1, ZMYM4, SPATC1L, FTCD, PCBP3, COL6A1, COL6A2, KCNE1, AGO3, THRAP3, OMA1, HAO2,
PIGP, HSD52, S1PR1, HUNK, KRTAP11-1, KRTAP21-1, KRTAP21-2, KRTAP21-3, KRTAP7-1, ETS2, DSCAM-IT1, LINC00323, COL18A1-AS2, MIR3197, PLAC4, PCP4, POFUT2, LOC642852, AGO4, KIAA0319L, LINC00189, PKNOX1, GRIK1-AS1, U2AF1, NDUFV3,
LSM10, LRRC3, LRRC3-DT, CFAP410, KRTAP10-3, KRTAP10-1, TSPEAR-AS2, KRTAP10-2, KRTAP10-6, KRTAP10-5, KRTAP10-4, MCM3AP-AS1, LSS, HSD3B2, WARS2, DSCR9, TBX15, LINC00113, SUMO3, RUNX1-IT1, KRTAP12-2, KRTAP12-1, KRTAP10-8, KRTAP8-1, KRTAP12-4,
KRTAP10-11, KRTAP10-9, KRTAP12-3, FAAHP1, KRTAP10-10, BACE2, LINC01547, PIK3R3, UBE2G2, SNRPD1, CBS, LTN1, PFKL, AIRE, ICOSLG, LOC100133286, GRIK3, GATD3, PWP2, CYP4X1, VPS26C, TTC3, MCM3AP, LINC01226, RIPPLY3,
MIR4794, FABP3, RSPH1, TFF1, KRTAP6-1, KRTAP22-2, KRTAP6-2, KRTAP6-3, KRTAP20-1, KRTAP20-4, KRTAP22-1, KRTAP20-3, KRTAP20-2, ADAMTS1, TFF3, KCNJ15, RRP1, LOC284837, CSTB, RRP1B, PDXK, KRTAP15-1, KRTAP13-3, KRTAP13-4, LINC00163,
PICSAR, ESCO1, KRTAP13-1, KRTAP13-2, MIR4327, KRTAP23-1, KRTAP27-1, KRTAP26-1, CLDN17, MIR320C1, MIR133A1, MIR1-2, BACH1, CCT8, MAP3K7CL, USP16, RWDD2B, RIPK4, DNMT3L, LINC00111, CYYR1, AKIRIN1, TFF2, TMPRSS3, STIL,
DIP2A-IT1, MX2, GPSM2, YBEY, TMEM132B, SERINC2, LINC00314, ZCCHC17, SNRNP40, ITGB2-AS1, ITGB2, KRTAP19-7, MIR4759, ADAMTS5, ZNF295-AS1, ZBTB21, SLX9, UMODL1-AS1, KRTAP19-1, KRTAP19-6, KRTAP19-3, KRTAP19-4, KRTAP19-2, KRTAP19-5, NKAIN1,
SERBP1, KRTAP24-1, CLDN8, KRTAP25-1, LINC00307, RPE65, DEPDC1, CRYAA, HEMK2, MIB1, LINC00479, KRTAP10-7, IL12RB2, C21orf58, PCNT, MIR101-1, MIR3671, LINC00161, LINC00515, MIR155, COL18A1-AS1, AGPAT3, KCNJ6, MIR1262, KRTAP10-12,
SIK1, MIR3117, INSL5, CROCC, ADARB1, IL23R, ABHD3, LINC00112
